CD28
Homo sapiens, miEAA, miRTarBase mature

microRNAs (45):
hsa-miR-302e hsa-miR-6777-3p hsa-miR-4731-5p hsa-miR-4287 hsa-miR-373-3p hsa-miR-526b-3p hsa-miR-302c-3p hsa-miR-6753-3p hsa-miR-520a-3p hsa-miR-372-3p hsa-miR-106a-5p hsa-miR-2467-5p hsa-miR-6832-3p hsa-miR-20a-5p hsa-miR-5589-5p hsa-miR-6807-5p hsa-miR-619-5p hsa-miR-302b-3p hsa-miR-520e-3p hsa-miR-7107-3p hsa-miR-26b-5p hsa-miR-5089-5p hsa-miR-4252 hsa-miR-520c-3p hsa-miR-574-5p
hsa-miR-6506-5p hsa-miR-6867-5p hsa-miR-17-5p hsa-miR-520g-3p hsa-miR-302a-3p hsa-miR-4685-3p hsa-miR-520d-3p hsa-miR-302d-3p hsa-miR-93-5p hsa-miR-520b-3p hsa-miR-20b-5p hsa-miR-145-5p hsa-miR-512-3p hsa-miR-519d-3p hsa-miR-106b-5p hsa-miR-204-5p hsa-miR-5586-3p hsa-miR-186-3p hsa-miR-520h hsa-miR-211-5p
